Organism: Homo sapiens
Source: ChIP-Atlas target genes
Method: ChIP-seq peaks within 1 kb of the transcription start site, averaged over public experiments; at most 1,000 genes are listed

Genes ranked by mean peak score (1000):
NRP1, SRI, ARNT, GFER, SLC45A4, RBM6, RIN1, MBL2, CD55, CCNL1, KPNA7, GPATCH8, EXOSC4, TOMM40, CPA4, PRR7, APP, AGXT2, SGTA, TFF1, MRPS30, CCNT2, ITFG2, TOGARAM1, KLHL28,
SH3TC2, LSS, SCAP, CCL26, ARID5B, AIFM2, SMARCD2, PCNA, CDS2, SEC24C, SLC4A4, ACBD3, BSDC1, TIMMDC1, TCF4, TBC1D30, GNS, MTRNR2L2, MYADM, ZBTB20, KMT5A, CCDC174, TRIOBP, KAT6B, CHRNA1,
LY6K, NSUN5, RIMOC1, INTS4, C1orf174, UBR4, BZW2, TMEM9, DYNLT4, BTBD19, TAF6L, CHCHD1, MPV17L2, U2SURP, B4GALT4, TRMT2A, RANBP1, TMEM254, METTL13, NOVA1, USP25, POLD4, HUS1, TARS1, LYPLA2,
TOMM70, LNP1, LRRC36, MXRA8, CHI3L2, FASTKD1, RBM19, PMPCB, DNAJB1, PHF14, PHF12, PARP4, PPM1H, ADI1, INTS7, DTL, TAF2, TMEM161B, FZD5, KCNMA1, TLN2, ZNF214, NLRP14, SIKE1, SZT2,
MED8, ATG2A, DKK1, CCN2, IBTK, SEPTIN9, RNF139, CCDC146, ZNF141, ZNF823, CCDC71, TSPAN4, FERMT1, SCARB1, HSPB1, CMTM7, DDX5, PARL, PRMT2, PNN, DUS1L, ZNF44, MTRNR2L8, PKD1L2, PPIP5K2,
GIN1, PTX3, ZNF446, UQCC6, LARS1, GSDMD, TBC1D1, ATP6V0D2, CTHRC1, PDE8A, PAM16, FUT8, MRPS16, FCRLB, LIMA1, SDHAF1, IGFN1, CREM, PPP3CB, NCLN, POLD3, CAND1, NOL7, TPRA1, CFAP20DC,
CCDC6, CEP135, NR2C1, PITPNM1, ATP5MC3, NUCB1, IKBKG, UPF3A, ITGB2, PPP1R11, GMNN, SLC9A8, CHAF1A, GATAD2A, CCNG1, ACACA, ZNF263, CRNKL1, CFAP61, SH2B1, CSTF1, AURKA, SMIM12, PRKAG2, GM2A,
TMEM198, CHPF, PTK2, PEX2, SMARCA5, MFSD8, ABHD18, TMCO6, HNMT, MEF2C, SLC35G2, SDR39U1, VCL, STYXL1, PPP1R12B, DHRS3, HOXC10, EPRS1, ZGPAT, SIX4, ARFRP1, WDHD1, SOCS4, UCN2, ROCK2,
ZNF839, PAPLN, TP53, ZC3H11A, WRAP53, SIPA1L1, RBM7, C11orf71, SPRED2, TATDN1, NDUFB9, RPLP0, UBE2D1, ODAPH, PTP4A2, PKIB, RGPD2, RGPD1, SETX, USP16, POLR2J3, NAA30, POLDIP3, GALE, ASNSD1,
ASDURF, ZNHIT1, SDHB, PLOD3, SYNGR4, CAPN2, PCNX4, GATD3B, GATD3, SYNPO, ZNF148, SLIRP, NDUFS6, ALKBH1, TBP, PSMB1, POLR2B, HSP90AB1, THBS1, TECPR1, EIF2S1, ATP6V1D, LPIN3, TGFBR2, CD46,
YJU2B, RBKS, BABAM2, USP37, CNOT9, SCAF11, LEKR1, CSNK1A1, CYB5R4, RGPD6, RGPD5, USP9X, ADK, SELENOI, MRPL2, MITF, KLC4, ADGRF3, NAA50, CADM2, ATP6V1A, NFE2L2, FAM185A, PRIM1, ABHD2,
MSANTD4, PTPRH, ALDH3A2, SHC1, CKS1B, ZNF764, TPD52, SYNJ2BP-COX16, SYNJ2BP, HSD17B8, VGLL4, COXFA4, ARIH2, YTHDF3, SLCO1B3, PLA2G6, LRP10, MROH2B, DPF3, PIKFYVE, ARHGAP32, FXR1, MON1A, GNAL, CNOT2,
BORCS5, TMA7, CCDC51, GRPEL1, NDUFS1, EEF1B2, RAB11B, DPP9, RAPGEF5, ZNF318, RFC5, PLS3, CCDC59, VAMP5, GANAB, AP5S1, GOLGA1, FNDC3A, ZBTB40, IL1B, ZNF320, PSMB11, PRPF40A, TTC12, CEP41,
ZHX1-C8orf76, ZHX1, LCMT2, MAPDA, FAM107B, C9orf85, ABHD17B, PRICKLE4, FRS3, WDR89, ATP7A, CLUL1, NR2F1, DCK, TRIB1, PPP6R3, KLC1, NUP62CL, DNAAF6, ARPP19, CLUH, ARL14EPL, FBXL17, ZNF225, LTBP1,
YAP1, IL33R, C6orf89, HNRNPH1, TACC2, TRIP12, FBXO36, FLOT1, SLC14A2, SH3D19, PER1, VPS26C, OXSM, NGLY1, ALG6, ARCN1, ZCCHC24, PRDM10, TRAPPC14, KBTBD2, UMAD1, TYSND1, RIPK4, KRT80, PLGRKT,
ANKRD26, OGDH, MAP2K3, EFR3A, RBBP5, EXD1, CHP1, C20orf141, TCOF1, MRPS28, ZNF687, VMAC, NDUFA11, SYT16, LYPD1, MILR1, AHCYL1, NADK, ASB1, IMPA1, DENND4B, TTI2, KLHL20, TRMT61B, TMEM248,
NF2, CAST, TBL1X, CCDC12, SCARA5, ZNF25, APOOL, ABCB4, PHF10, LMBRD1, ARSB, ZCWPW2, AZI2, MTM1, SGPP1, RBM25, CCN5, MRPL54, PRR3, GNL1, FBXO30, SP2, NT5DC3, NRDE2, THOC2,
IL7, NR2C2, EP400, ZNF326, DISP1, DEDD, WARS2, SPATA12, MGAT1, SLC25A19, RNF20, DAGLB, SPATA1, GNG5, TMEM156, IQUB, DZIP3, CIP2A, L3HYPDH, NDUFAF6, ALDH7A1, BAZ1B, EBAG9, PARP2, CDC25A,
BOLA3, YEATS4, TFAP2A, LDHA, DFFB, CEP104, GPR108, DUOXA1, SACK1A, NEDD4L, ACSL4, ANXA4, AAK1, ACOT7, PRUNE1, MINDY1, CACUL1, SRCAP, LOC730183, SRP14, EIF4E, GCDH, TJP1, STK11, EMC4,
RIT1, SMIM5, SLC25A53, S100A16, FAM193B, CHMP4B, ARSA, TTI1, RPRD1B, RNF150, COX6C, TNFRSF12A, SHBG, REXO4, ZNF3, ZNF76, TAF1A, TBC1D9, PSMD2, BGLAP, PRPF4, KATNBL1, CDC26, TTC39C, KHDRBS1,
ZNF586, CXCL8, SLC39A1, GLUD1, CREB3L4, SEMA3B, PDCD6, ANAPC15, PPP1R15B, NQO1, CLCF1, RTN4, ZNF354A, C4orf51, PRMT1, SCRN3, IQCE, CIRSR, IFRD1, GALNT3, TNXB, SIVA1, AKT3, TRIM6-TRIM34, TRIM6,
C1orf226, THEM4, RAB30, GSE1, FAM13A, DUSP12, DOP1B, RHOBTB2, NIPAL3, ETFDH, C4orf46, TSLIG2, SNRPA, ACTMAP, MCCC1, TMEM101, OSMR, AJUBA, SLC19A2, NAPG, WTAP, SOD2, ARL4A, SF3B1, PRKCH,
ATP8B3, MRPL4, CCDC43, ZNF746, SEMA5B, CYRIB, CCRL2, ALKBH7, THAP9, SEC31A, SKIC2, SETD4, NELFE, JMJD1C, YIF1B, MDC1, DARS1, CDC14B, SLC25A24, COX7A2, WASHC5, PA2G4, NSMCE2, SMPD1, ERP29,
PACSIN2, MICOS10-NBL1, MICOS10, AOPEP, ZMIZ1, UBFD1, GTPBP8, EARS2, ARL6IP1, RBM8A, GRK2, ARFGEF2, THUMPD3, FLVCR2, DBNDD2, SLC9B1, NFKBIA, GOT1, NUDT15, STING1, SPAG1, ZC2HC1C, ERCC1, ACYP1, TANK,
SLC25A16, MAST2, TOMM7, RPS6KA5, GXYLT1, DGLUCY, RPS14, NIT2, POLD1, BCL2L13, RNF10, FAAP20, CCNC, MED9, TRIM56, IL11RA, DNAJC11, ADIPOR1, SYF2, SPRTN, EXOC8, UGGT1, TNRC6B, ESPNL, CDKN2AIP,
MGAT5B, PPARG, PHACTR2, LZTFL1, SLC67A1, MAGOH, TMEM231, ACADM, DENND6A, AASS, CFAP69, GPRC5C, TMEM44, MRPL38, IL38, ICAM1, MINDY3, LOC388282, IQANK1, SACK1H, SLC41A2, MXRA7, ZSWIM3, ACOT8, MELTF,
HDAC1, PMS2, FBXL12, AIMP2, LRRC61, ACTR3C, RGP1, GBA2, MYL12A, MRPS33, CMPK1, TMED4, RPS3A, DKKL1, SAXO2, MRPL20, EFL1, ZNF28, COTL1, SWI5, GOLGA2, SWSAP1, UEVLD, PREPL, FRMD6,
EXOC4, CD63, PI3, INPP4B, TIPRL, SCFD1, CRTC2, NR3C1, MIER1, ACBD4, TPD52L2, PKP3, DDIT3, SETDB1, TXNRD1, SH3BGR, PHACTR4, LCA5L, SUSD1, SLC49A4, S100A2, HSPBAP1, ACY1, GBP3, SDE2,
FCRLA, ZNF808, YAE1, TRIM11, TOMM34, MTHFR, CLCN6, RBM43, SMAD3, TMED10, SYVN1, PCTP, KATNA1, CNOT6, CCNT1, USP43, SLC26A11, SGSH, PRR14L, MPHOSPH8, GPN1, EIF2AK3, CCDC121, PNISR, KLHL41,
GALNT2, NEU2, SNRPF, ZNF644, SLC50A1, NAMPT, WDR81, PCNX3, POLR3E, SLC6A6, MFN2, ZNF674, STK11IP, SHB, ZSWIM1, SREBF2, RTL8A, QTGAL, ANKRD1, ZNF503, TMBIM6, THAP1, NOTCH2NLC, HIP1R, SRXN1,
PRDX6, BIRC3, FBLN1, MICALL1, TBCD, SAP18, IL13RA1, CELSR3, ADGRF4, ZNF525, ZDHHC5, TRIM62, PALMD, FADS2, SUCO, MTIF2, SLC25A45, BIRC2, SYTL2, MAT2B, PRKAR2A, PDE12, SLC25A22, SCRN2, RMDN1,
PJA2, G6PC3, XRCC5, PDSS2, OXNAD1, MOCS1, DPH3, ZNF449, VWA7, OTUD6B, SLC2A13, KANK2, HSD17B7, RELT, EGR2, GDPGP1, CIB1, EVI5, C16orf86, UQCRH, LRRC41, HBP1, AFTPH, RNF5, MSANTD2,
AGPAT1, TXNDC11, ZNF775, ZNF669, NEURL2, MAP3K21, CTSA, N4BP2, GRK6, ECI1, DENR, SLC20A1, CLDN12, OSBPL2, GLIPR1, RPS8, BIRC6, MMP24OS, MMP24-AS1-EDEM2, S100A13, S100A1, PIGC, NEURL3, MAP3K7CL, DNPEP,
CORO6, ZFAND3, PCDH20, INTS9, HMBOX1, RP1L1, MTDH, GNAI2, ARHGEF6, TMPRSS9, SYT12, SLC26A1, LONRF3, ACSL3, PPP2R2A, EMC8, COX4I1, BRCA1, IMMT, PTPN12, PDP1, OTULIN, ATRN, WDR11, SH2D5,
RAB11FIP2, ALOX5AP, SERPINB1, ST3GAL6, DRG1, LAS1L, CSTB, WDR12, CARF, ZFTA, ACTR1B, COQ7, ANKRD28, TRIM38, IRF2BPL, ZNF529, SIRT5, RPL27, AMT, AMACR, PTPN4, CAPS2, SERPINB7, SERP1, NPAS2,
NEK2, EIF2A, CLSPN, RNF26, RAD23A, LMAN1, HPCAL1, TM4SF19, RASSF8, LIMK1, HOMER3, FAM149B1, ECD, CDC23, PLEC, LANCL1, CRISPLD1, CPS1, UBE2R2, TICAM1, SCOC, SCAND1, SNRPD2, SDHD, QPCTL,
PDCL3, LUC7L2, FMC1-LUC7L2, FMC1, PRNP, APOBEC3B, UBE2V1, TTK, DNAJC27, NR1D2, NKIRAS1, EDEM1, CCDC120, MIEN1, TMT1B, LPCAT4, FDPS, ZNF219, P4HA1, ZNF165, STYX, SOCS2, NUTF2, DNAAF11, CENPT,
AP1M1, GCNT3, RRAS, MTMR4, METTL3, NOLC1, ARPC1B, SUOX, STAC, SNX7, MYDGF, ZNF530, TBC1D8, AASDH, SNCG, LOC101928841, IFNAR1, EVI2B, GNAI1, ETV1, SMOC1, NAA40, ABCA2, SLC22A23, FECH,
CLTA, BAG6, ARL14, ADO, ZNF787, TMPRSS2, RXRA, EIF4EBP3, SRGN, MYPN, ZNF672, MB, SAFB2, SAFB, MTRNR2L9, TWF2, RHOG, ZBTB10, USP38, PNPLA7, MAP1B, BCL7B, ATP11A, RAB5B, IRF9,
CD47, S100A9, FAAP24, CEP89, GADD45A, ARG2, SIX2, GPN3, FAM216A, RFFL, PSMD9, HPD, NAA80, HYAL3, CBLL1, WWTR1, CILK1, CEP192, ZNF8, ZNF565, ZNF146, C10orf90, BFAR, AP3M1, TIMM50

Factor: DAXX (death domain associated protein)
